Organism: Drosophila melanogaster
Source: Gene Ontology annotations
Aspect: biological process
Evidence codes: IMP mutant phenotype

Genes annotated directly (1):
- lgs (legless): involved in, IMP PMID:28296634

GO term: sternite morphogenesis
The process in which the anatomical structures of the sternite are generated and organized. The sternite is the plate or sclerite on the underside of a body segment.
Identifier: GO:0007491
Parent terms: is a post-embryonic animal morphogenesis; part of histoblast morphogenesis
